Amolops loloensis: curated Gene Ontology annotations
Source: UniProt-GOA
Evidence codes: EXP inferred from experiment

extracellular region (cellular component, GO:0005576)
- C5H0D8 (Temporin-ALf): located in, EXP PMID:19843479
- C5H0C7 (Amolopin-P1): located in, EXP PMID:18312859
- C5H0D4 (Esculentin-2-ALa): located in, EXP PMID:19843479
- A0SN45 (Temporin-ALa): located in, EXP PMID:17000029
- C5H0D5 (Esculentin-2-ALb): located in, EXP PMID:19843479
- C5H0D7 (Temporin-ALe): located in, EXP PMID:19843479
- A0SN38 (Brevinins-ALa): located in, EXP PMID:17000029
- C5H0D6 (Temporin-ALd): located in, EXP PMID:19843479
- P0DTU0 (Temporin): located in, EXP PMID:25294221
- A0SN42 (Brevinin-ALb): located in, EXP PMID:17000029
